# HP_DECREASED_SIZE_OF_NERVE_TERMINALS

Organism: Homo sapiens
Source: MSigDB 2026.2.Hs, Human Phenotype Ontology

Decreased size of nerve terminals. A reduction in the size of nerve terminals. [https://orcid.org/0000-0002-0736-9199]

Members (7):
CHRNA1 CHRNE COL13A1 COLQ GFPT1 LAMB2 MUSK

Exact source: HP:0003443
